Platelet aggregation
Homo sapiens, DisGeNET, all sources

UMLS: C0032176
Class: Cell Function

Score 0.1 to 0.3 (7):
NEURL1 IRAG1 GP6 CCDC3 JMJD1C PEAR1 NEURL1-AS1
